Gene list: response to radiation
Species: Homo sapiens
Database: Harmonizome dataset GO Biological Process Annotations 2015
Description: Any process that results in a change in state or activity of a cell or an organism (in terms of movement, secretion, enzyme production, gene expression, etc.) as a result of an electromagnetic radiation stimulus. Electromagnetic radiation is a propagating wave in space with electric and magnetic components. These components oscillate at right angles to each other and to the direction of propagation. (Gene Ontology, GO_0009314)
Link: http://amigo.geneontology.org/amigo/term/GO:0009314
Set type: biological process

Genes (442):
CLK2, ATXN1, TIGAR, XPA, GRIN2A, RUVBL2, RBP2, JUN, RDH5, CCND1, AURKB, USP2, BABAM2, PLK3, SDC1, RBM4B, FBXL3, EYA3, RDH8, RBP1, GUCA1B, METAP2, UBE4B, CRIP1, PLB1,
TRIM32, HRH2, COL3A1, CNGB1, RAD1, IL12A, DDIAS, RAD54L, XRCC6, MYC, ASNS, PDE6A, FANCD2, CASP9, LIG4, GRIN1, BCO1, CXCL12, HSPG2, TP73, SPRTN, RHNO1, NEDD4, POLH, TNF,
GTF2H5, IL12B, RCVRN, AKT1, TRIAP1, CDKN1A, DEAF1, MAPK9, HUS1, PLEKHB1, NPS, BEST1, RHOB, BHLHE40, RRH, YY1, GPC6, GNAT3, EYA1, APOC3, CDK5, RGS14, NPHP4, NMT1, PRKCA,
PNKP, COPS3, HRH1, BRSK1, IFI16, ERCC3, CHEK1, TICRR, SCT, AKR1C3, GNAT1, USP47, DRD3, BRAF, GPX1, UBE2B, HMGN1, EGFR, DUSP1, PRKCQ, SLC1A2, PRPH2, TH, TULP1, RP1,
TP53INP1, OPN3, MTA1, APP, GUCA1C, BCL3, NABP1, TLK2, KAT5, RAD51AP1, F11R, HTT, SDC2, LRAT, LDLR, CNGA2, PBK, DRD4, CAT, CERS1, YAP1, SFRP1, ABCA4, MSH2, POLD1,
XRRA1, CDS1, HRAS, TRPC3, GNGT2, BCL2, MAP3K4, SDC3, HYAL3, TRPM1, FANCG, KRT14, RAD51, APBB1, ELOVL4, ERCC4, EGR1, PAXIP1, INIP, PITPNM1, PPM1D, GNAT2, H2AX, LRP8, GPC4,
ERCC8, WRN, CCL11, NR2F6, CYP17A1, INTS3, TNFRSF11A, SYNGAP1, AKR1C1, SDR16C5, PCP2, NHEJ1, AIPL1, ATP8A2, SNAI2, EEF1D, FBXL21P, DDB1, ERCC1, BCO2, BRCA2, MSH6, HYAL1, CYP11A1, MECP2,
HMGCR, SFRP2, DBH, IKBIP, OPN4, RLBP1, AGRP, AQP1, MDM2, FECH, TANC1, RBP4, AGRN, ABCG5, NOX4, BAK1, CRYAB, ATP1A2, CTNS, CLOCK, AANAT, PRKDC, SCARA3, CYBA, ELK1,
RAD9A, ID2, USP1, TMEM161A, CCR4, MAPK10, CACNB4, STK11, PDE8B, DHRS3, CDC25A, NTRK2, DTL, STAR, MGMT, EYS, CACNA1F, NET1, TP63, MAP4K3, TMEM109, SPIDR, NABP2, MAPK14, ECT2,
MFAP4, BLM, KCNJ10, AEN, ADRA1B, DNMT3B, HYAL2, AKR1B10, STRA6, RDH12, ZRANB3, ASIC2, SIRT1, JUND, RGS9, ERCC2, RIC8A, ATR, CRY2, ANXA1, TUB, CNGB3, ACTR5, FIGNL1, SLC24A1,
ERCC5, KRT13, BAX, NFATC4, MEN1, BDNF, TSPYL5, PPP1R1B, AQP4, TGFB1, RDH13, IGF2, CRHR1, HIF1A, CRY1, TOPBP1, SMC1A, H2AC25, GRK1, GPC5, PML, RDH10, LPL, MBD4, SERPINB13,
PDC, KRAS, UBE2A, NEK1, DRD1, BRCC3, RO60, BCL2L1, NAPEPLD, PDE6C, PDE6G, MAP2K7, MC1R, IVL, ADAM2, GPC1, NRAS, CNGA1, GRB2, USF1, HMGCS1, APOA1, PPP1CB, CXCL10, APOBEC1,
CABP4, CACNA1C, MAPK8, ATP1A3, NTRK1, BRCA1, LRRN4, NLGN3, RAD18, NOC2L, REV1, DYNLRB1, GATA3, TXN, METAP1, XPC, DDB2, FEN1, CDKN2D, NF1, FNTA, GRM6, PTGS2, ADIRF, AKR1C4,
XRCC5, ABRAXAS1, ICAM1, RHBDD1, ELANE, UNC119, DRD2, PPEF1, UIMC1, MAP3K20, BRAT1, CRTC1, PCLAF, INTS7, CASP3, OGG1, RFWD3, LRP1, RNF8, RNF168, SDF4, OPN1SW, RHO, PPP1CC, RRM1,
LZIC, SLC1A3, RELA, XRCC2, CHEK2, VCAM1, CHRNB2, PMAIP1, APOA2, NMT2, PER1, GNGT1, JUNB, IFT20, TRIM13, NGF, ANGPT2, DCDC2, DCUN1D3, N4BP1, KIT, PPP1CA, CNGA4, NIPBL, PNLIP,
UVSSA, GJA10, ARRB1, BABAM1, APOC2, ABL2, C10orf90, PRKAA1, FKBPL, TTR, DCLRE1C, PIK3R1, CNGA3, THBD, CUL4B, PDE1B, ITGB1, NR2E3, XRCC4, NETO1, PRIMPOL, INO80, SDC4, TP53BP2, TIPIN,
FOXB1, CLPS, GPC3, GUCY2D, USP28, NPHP1, SAG, NMU, OPN5, HOXA1, FOS, CCL7, APOE, RPE65, PTPRK, APOB, UACA, GADD45A, CIRBP, RGR, CCAR2, PPID, LRP2, RBP3, GUCA1A,
CACNA2D4, SWI5, GNB1, RGS9BP, RDH11, TP53, MME, ATM, GPC2, RBM4, PDE6B, ERCC6, GUCY2F, SOD2, GNB5, COP1, CCL2
